# peroxisomal disease

Organism: Mus musculus
Source: Rat Genome Database disease ontology annotations
Evidence codes: IMP mutant phenotype; ISO sequence orthology

An inherited metabolic disorder that involves peroxisome malfunction.

Genes annotated directly (6):
- Hsd17b4 (hydroxysteroid (17-beta) dehydrogenase 4): ISO from CTD PMID:16385454
- Pex10 (peroxisomal biogenesis factor 10): IMP PMID:25176044
- Pex5 (peroxisomal biogenesis factor 5): IMP PMID:15732085
- Pex6 (peroxisomal biogenesis factor 6): ISO PMID:7493019
- Phyh (phytanoyl-CoA hydroxylase): ISO PMID:9266377
- Pipox (pipecolic acid oxidase): ISO from CTD PMID:10642506

Further genes annotated to more specific terms (53):
Abcc10, Abcd1, Abcd3, Acbd5, Acox1, Acsbg1, Agps, Amacr, Cat, Cfi, Crp, Cyp27a1, Etfa, Far1, Frs3, Gatad1, Glb1, Gnpat, Hmgcr, Hmox1, Ifng, Il2, Mad2l1bp, Mmab, Mmp10,
Mmp2, Mmp9, Mmut, Mrps10, Mvk, Ndrg1, Nr5a1, Pex1, Pex11b, Pex12, Pex13, Pex14, Pex16, Pex19, Pex2, Pex26, Pex3, Pex7, Pfkm, Polh, Ppp2r5d, Ptcra, Scp2, Sod2, Sugct,
Timp1, Tnf, Trem2

Identifier: DOID:906
Synonyms: General Peroxisomal Dysfunction; general peroxisomal dysfunctions; Multiple Peroxisomal Dysfunction; Multiple Peroxisomal Dysfunctions; Peroxisomal Disorder; Peroxisomal Disorders
Parent terms: is a inherited metabolic disorder
Child terms with annotated genes: infantile Refsum disease (10); mevalonic aciduria (5); peroxisomal acyl-CoA oxidase deficiency (1); alpha-methylacyl-CoA racemase deficiency (1); Mitchell syndrome (1); peroxisomal biogenesis disorder (33); retinal dystrophy with leukodystrophy (1); D-bifunctional protein deficiency (2); congenital bile acid synthesis defect 4 (1); glutaric acidemia type 3 (2); Refsum disease (12); adrenoleukodystrophy (13); rhizomelic chondrodysplasia punctata (5); acatalasia (1)
